ZNF705B (zinc finger protein 705B)
Homo sapiens, ChEA3 tissue library, retina

Content: genes co-expressed with the factor in samples of this tissue

Co-expressed genes (300):
RPS7P13, RP11-274M17.2, FTH1P22, CTBP2P3, GYG1P2, HMGN1P38, SOD1P2, ATG4AP1, RP11-433A19.2, RP5-1132H15.2, SNRPEP10, TCN1, RP11-1082L8.1, RWDD4P2, UNC93B8, AGGF1P4, NACAP2, RP11-629O4.1, EIF3KP2, ZDHHC20P4, AC243945.1, CTD-2509G16.3, RPL31P3, AL137860.1, UQCRHP3,
RPL31P41, GPAM, RP11-430C1.2, RP11-514O12.4, TMPRSS5, AC006483.5, RP11-420O16.2, RPS20P2, TRDC, RP11-699A7.1, GAPDHP23, ENSAP2, HMGCS2, C1GALT1P2, RPS24P18, RANBP3L, BTF3P5, LCN9, RP11-760D2.7, RP11-831H9.11, SEC63P1, RP1-288M22.1, LYPLA2P1, RP5-1158E12.2, RP11-64C12.9,
RP11-510M2.7, GZMA, RPL31P2, RPS23P9, RP11-34P1.2, RP11-115D7.3, AC009302.2, GDF3, CTB-147C22.3, XXBAC-BPG116M5.17, CYBRD1, PRSS2, RP11-390K5.1, EIF1P5, HNRNPA1P44, MTND4P12, CH17-140K24.8, TIMM17BP1, RP1-203P18.1, PLEKHA3P1, CTC-505O3.1, GJB1, WHR1B, RPSAP60, UBE2Q2P11,
AC025750.7, MRPL45P1, RP11-317N8.4, RPL23AP18, RHOQP2, SPTLC1P3, PGGT1BP2, RPS15AP27, GLRXP3, PPIAP24, RP11-15E1.6, RPS26P31, HMGA1P7, RP11-502M1.1, RP11-731C17.1, RSPO3, CCDC13, CCL3P1, RP11-321A17.3, RP11-613M5.1, WFIKKN2, RPS7P9, RP11-126M14.1, RP11-588L15.1, AP000295.9,
RP11-400G3.3, AKR1C5P, RP11-274B18.3, NAP1L1P3, RPS27P20, RP11-16P20.2, RPL14P3, SSMEM1, UCP1, ITLN1, NF1P8, VIM2P, ALDH3A2, RPL29P28, CYTIP, SGCG, NUS1P4, ST13P13, RP11-275I14.2, RP11-283C24.2, SETP16, SHISA2, SNX5P1, EI24P2, SLC31A1P1,
RP1-15D7.1, RPL9P3, GATA3, TSLP, RP11-50D9.1, PPP2R2DP1, SLC30A2, AMD1P2, TPT1P6, RP11-692N5.2, SNED1, AL022237.3, FTMT, RPL7P61, RPL21P10, RP11-64K12.1, RP11-254G11.1, CYCSP39, EIF4A2P3, SNX19P2, RP13-140E4.1, HMGN1P33, PDCD5P2, ATP5F1AP4, AC104131.1,
AP000568.2, IL6STP1, RP11-430G17.1, RP11-791G16.4, CNBD1, ARHGEF37, NIFKP2, AMD1, LL0XNC01-221F2.2, SETD7, RPL9P31, EIF4HP1, KCTD4, CTD-2192J16.24, SNX19P3, MED15P8, ATP5F1EP2, RP11-297K7.1, CELA1, RP11-497J7.2, RPL23AP38, DDX39AP1, SNRPGP2, AKR1C8, GFPT2,
PDK4, RP11-44N12.4, RP11-274J2.1, RPS20P24, CH17-385C13.2, AB019441.29, DDO, NR3C1, RPL24P2, ATP1A1, AKR1C3, XXBAC-BPGBPG34I8.1, SNRPGP9, CMKLR1, DHX40P1, FHIT, ST13P15, AC114755.7, ARMC10P1, VTI1B, RPL37P1, IFIH1, KATNBL1P4, HOMER2P2, PLAAT4,
RP13-258O15.1, AC097523.1, RP11-566F5.1, CST1, BCRP9, SMIM3, RP11-10G12.1, WNT3A, PARP4P2, CPT1A, AC022182.2, TOMM20P1, RASL12, RP11-810O3.2, AC007325.3, AC023491.1, GAPDHP67, TPI1P4, SNX2, RP11-112J1.3, CNDP1, ITGA2, CNGB3, RPS17P13, PARP4P1,
AC002056.3, AL590762.6, RP11-147K6.1, RP3-425P12.4, AC138517.5, HHATL, ZCWPW2, RP11-325O24.1, RP11-5P22.1, CRYBG1, RPL23AP97, GOT2P2, AC083939.1, NACA3P, RP11-301G19.2, DSTYK, APLP2, RPS4XP3, FAM3C2P, RNFT1P3, RPL32P31, UQCRBP2, RPL14P5, OR52K3P, RASSF9,
TM4SF18, KB-1562D12.2, RP11-76H14.2, RP11-453D21.1, NOC2LP2, RPL21P104, RP11-162P23.2, FAM8A6P, RPL37P4, PARN, BTBD6P1, UBE2MP1, EXOSC3P2, LA16C-60G3.8, CTD-3214H19.4, RP11-339A7.1, CTAGE9, RPL23AP83, RP5-996D20.3, RP3-445O10.1, NAP1L1P1, RBMXP1, S100A1, RP11-598O8.1, CFHR2,
AC104534.3, RP11-124G5.2, RPL31P63, MYL7, RP11-345J13.1, CYP1A1, RP1-241P17.4, ABHD17AP5, SLC30A1, SKP1P1, RPL19P20, TERF1P1, GOT2P3, RP11-665C16.9, EEF1GP1, RP11-762I7.5, CAST, CTD-2301A4.1, RPS7P8, HEPN1, RPS24P7, RP11-534L20.4, ZNRF2P3, HSPE1P3, RPS27P27
